Ehmt2 (euchromatic histone lysine N-methyltransferase 2)
Mus musculus, TransmiR v3, ChIP-seq

Level 1: binding at a predicted promoter (1):
mmu-mir-101c

Level 2: binding at a promoter supported by high-throughput data (1):
- mmu-mir-598
